microRNA set: Tnpo1
Species: Mus musculus
Database: miEAA, miRTarBase mature

microRNAs (6):
- mmu-miR-181a-5p
- mmu-miR-190a-5p
- mmu-miR-301b-3p
- mmu-miR-361-5p
- mmu-miR-26a-5p
- mmu-miR-19b-3p
